Gene list: Carbohydrate:monoatomic Cation Symporter Activity (GO:0005402)
Species: Homo sapiens
Database: Enrichr library GO Molecular Function 2026
Set type: genes annotated to a Gene Ontology molecular function
Resource: http://www.geneontology.org/

Genes (11):
- SLC2A10 (solute carrier family 2 member 10)
- SLC23A1 (solute carrier family 23 member 1)
- SLC5A3 (solute carrier family 5 member 3)
- SLC23A2 (solute carrier family 23 member 2)
- SLC5A2 (solute carrier family 5 member 2)
- SLC5A10 (solute carrier family 5 member 10)
- SLC17A5 (solute carrier family 17 member 5)
- SLC60A2 (solute carrier family 60 member 2)
- SLC5A1 (solute carrier family 5 member 1)
- SLC5A4 (solute carrier family 5 member 4)
- SLC2A9 (solute carrier family 2 member 9)
